Organism: Homo sapiens
Source: ChEA3 tissue library, prostate
Content: genes co-expressed with the factor in samples of this tissue

Co-expressed genes (300):
SERBP1 SF3A3 ATAD3A DNAJC11 RPF1 NDC1 CCT6A CSTF2 CTPS1 SRM MRPL37 NUDC PGD CDCA8 AK2 PPID TRMT10C TTC4 CPSF3 APOO SDHB VDAC1 RAD54L IMMT CDC7
DCLRE1B LTV1 PPM1G PPP1R8 CKAP5 TSLIG3A ERCC6L YTHDF2 TIMM8A RPA2 PSMB2 POLR3B TCP1 STIP1 NKRF NOLC1 MFAP1 TMEM69 MAK16 PPAT ORC1 HJURP NOP14 NOP2 UTP11
PRDX1 NOP16 PLAA MFN2 CCT2 NOC2L EZH2 GEMIN5 DHX9 CDC25A PA2G4 EBNA1BP2 CACYBP ATP5IF1 PSMD1 B3GALT6 TUBG1 KIF2C WDR3 PRELID1 DDX21 PDAP1 PSRC1 AHSA1 RRS1
RARS1 VANGL1 BRIX1 TOE1 B4GALT2 GAR1 CAPZA1 BUB1B STIL UTP14A DDX20 OLA1 KIFBP KHDRBS1 SSB LMNB1 PSMA5 GTPBP4 NIFK NPM1 USP1 CCT5 PPIH INCENP GNL2
ABCF2 PSMG1 LRRC8D CHCHD4 PSMD12 POLQ ACOT7 IPO7 EIF3I C1QBP NCAPH CCT3 BCAS2 GPATCH11 SMC1A ZBTB9 FAF2 COX10 COQ2 TMEM201 POLR1B GRPEL1 PAICS ATIC YRDC
LRRC40 TIMM21 CPTP ZW10 TTF2 KIF4A CENPS TAF13 POLR2B FBXO45 HNRNPM DDX1 FTSJ3 EIF2S1 KARS1 TSR1 SET PRMT5 RAN DCUN1D5 EPRS1 ALYREF PWP1 CENPI PDSS1
MRPS15 FIGNL1 UTP3 RUVBL1 WDR43 TNPO3 ZNF354A UBIAD1 SUPT16H CDKN2C POLR3F CAPRIN1 SLBP NANP POC5 PSME3 ZMYM1 HNRNPF INTS13 COA7 CHCHD3 NASP PFDN2 NRAS NUSAP1
CUL1 CDCA3 RRP9 SCML2 KPNB1 UQCRH NOL11 FOXM1 HDGF GARS1 TROAP RP11-423H2.1 ATP5PB HAX1 RUMY2 TRAPPC3 CDC20 TACC3 NETO2 LIN9 RTCA HCCS UTP15 KPNA2 SUPV3L1
DLAT TIMM23 YWHAG SRPK1 AURKAIP1 UBE2J2 SPDL1 TIMELESS RFC4 HDAC2 RINT1 GNG5 NSUN2 BCCIP KIAA2013 COPS3 FARSB FH ZNF215 TAF12 MAGOH EIF3B NHP2 BZW2 MRPS17
ZNHIT6 WDR77 TAF5 PINX1 NDUFB10 AIRIM RUMY1 PDCD11 ARHGAP11A GDI2 DPH2 OSBPL11 E2F8 PLK4 TIPIN RP11-564D11.3 RBM8A BUB1 MAD2L2 PRXL2B BTF3 C11orf98 MRPL58 CFAP20 SSRP1
SIKE1 AIFM1 PSMD2 WDHD1 WDR75 ILF2 CCDC51 TMEM52 MCM10 VDAC2 FARSA RRM1 DNAJA1 PET117 MCM6 TTK HTATSF1 DHX33 MRPS34 SSX2IP ACTL6A DHFR SGO1 POLE3 JPT1
HSPD1 FUBP1 XPO7 MRM2 ISOC1 RACGAP1 TPX2 PIGK KNSTRN CDC45 NDUFS5 WDR36 HSPA4 BUD31 CKAP2 APEX2 TPM3 TFRC MTHFD1 ATPAF1 PUS7 SNRPC YARS1 DDIAS PDHA1

Transcription factor: YBX1 (Y-box binding protein 1)
